TNF signaling
Homo sapiens, miEAA, miRPathDB Reactome mature

microRNAs (16):
- hsa-miR-130a-3p
- hsa-miR-130b-3p
- hsa-miR-200b-3p
- hsa-miR-200c-3p
- hsa-miR-2054
- hsa-miR-23b-3p
- hsa-miR-24-3p
- hsa-miR-301b-3p
- hsa-miR-34a-5p
- hsa-miR-3666
- hsa-miR-4295
- hsa-miR-488-3p
- hsa-miR-653-5p
- hsa-miR-877-5p
- hsa-miR-892b
- hsa-miR-96-5p
